Disease: Renal-Hepatic-Pancreatic Dysplasia 1
Species: Homo sapiens
Database: Rat Genome Database disease ontology annotations
Identifier: DOID:9001991
Synonyms: RHPD1
Parent terms: is a renal-hepatic-pancreatic dysplasia; is a Dandy-Walker syndrome
Evidence codes: IAGP association of genotype and phenotype

Genes annotated directly (1):
- NPHP3 (nephrocystin 3): IAGP from OMIM
